Organism: Saccharomyces cerevisiae
Source: TFLink, small-scale evidence

Targets (5):
- ARG3 (ornithine carbamoyltransferase): array technology/partial DNA sequence identification by hybridization,chromatin immunoprecipitation array,footprinting,reverse transcription pcr [Yeastract]; PMID 20702421, 12399584, 2017180, 15343339, 20385592, 16709784 and 1 more
- ARG56 (bifunctional acetylglutamate kinase/N-acetyl-gamma-glutamyl-phosphate reductase): array technology/partial DNA sequence identification by hybridization,chromatin immunoprecipitation array,footprinting [Yeastract]; PMID 12399584, 2017180, 15343339, 20385592, 16709784, 2005902 and 1 more
- CAR1 (arginase): array technology/partial DNA sequence identification by hybridization,electrophoretic mobility shift assay,enzymatic study,reverse transcription pcr,tag visualisation by enzyme assay [Yeastract]; PMID 20702421, 2017180, 20385592, 24170807, 9065690, 8212891
- CAR2 (ornithine-oxo-acid transaminase): array technology/partial DNA sequence identification by hybridization,electrophoretic mobility shift assay [Yeastract]; PMID 20385592, 2017180, 24170807
- ARG1 (argininosuccinate synthase): array technology/partial DNA sequence identification by hybridization,chromatin immunoprecipitation array,chromatin immunoprecipitation assay,tag visualisation by enzyme assay [Yeastract]; PMID 12399584, 15343339, 20385592, 16709784, 15289616, 12024015 and 1 more

Transcription factor: ARG81 (Arg81p)
